# DACTINOMYCIN

Organism: Homo sapiens
Source: Enrichr library DSigDB
Set type: genes related to a drug: targets, kinase assay hits, perturbation signatures and literature links
Resource: http://tanlab.ucdenver.edu/DSigDB/DSigDBv1.0/

Genes (24):
CYP2D6, TP53, THRB, NRP2, EHMT2, RORC, ALOX15, RAD51, GAPDH, CYP19A1, RXRA, ESR1, VDR, PPARG, PPARD, NR3C1, AR, NR1H4, CYP1A2, HTT, TDP1, CYP3A4, RECQL, APEX1
